# GO0004427 inorganic diphosphatase activity

Organism: Homo sapiens
Source: miEAA, miRWalk GO mature

microRNAs (6):
hsa-miR-1-3p, hsa-miR-16-5p, hsa-miR-193b-3p, hsa-miR-30a-5p, hsa-miR-335-5p, hsa-miR-361-5p
